# dendritic spine membrane

Organism: Homo sapiens
Source: Harmonizome dataset GO Cellular Component Annotations 2025
Set type: cellular component
Association: gene-cellular component associations from curated gene annotations
Measurement: association by literature curation

The portion of the plasma membrane surrounding a dendritic spine. (Gene Ontology, GO_0032591)

Genes (8):
ATP2B4, DAGLA, GPER1, GRIA1, SHISA6, SHISA7, SHISA8, SHISA9

Link: http://amigo.geneontology.org/amigo/term/GO:0032591
